Organism: Arabidopsis thaliana
Source: Gene Ontology annotations
Aspect: biological process
Evidence codes: IBA biological aspect of ancestor; IEA electronic annotation

Genes annotated directly (3):
- AT1G72550 (tRNA synthetase beta subunit family protein): involved in, IEA; IBA
- AT3G58140: involved in, IEA; IBA
- AT4G39280: involved in, IEA; IBA

GO term: phenylalanyl-tRNA aminoacylation
The process of coupling phenylalanine to phenylalanyl-tRNA, catalyzed by phenylalanyl-tRNA synthetase. The phenylalanyl-tRNA synthetase is a class-II synthetase. However, unlike other class II enzymes, The activated amino acid is transferred to the 2'-OH group of a phenylalanine-accepting tRNA. The 2'-O-aminoacyl-tRNA will ultimately migrate to the 3' position via transesterification.
Identifier: GO:0006432
Parent terms: is a tRNA aminoacylation for protein translation
